2-acylglycerol O-acyltransferase activity
Sus scrofa, Gene Ontology annotations

Catalysis of the reaction: acyl-CoA + 2-acylglycerol = CoA + diacylglycerol.

Identifier: GO:0003846
Parent terms: is a acylglycerol O-acyltransferase activity
Aspect: molecular function
Evidence codes: IBA biological aspect of ancestor; IEA electronic annotation

Genes annotated directly (2):
- A0A287A5H8: enables, IBA
- MOGAT2 (monoacylglycerol O-acyltransferase 2): enables, IBA

Genes annotated directly: enables, IEA (5):
- DGAT2 (diacylglycerol O-acyltransferase 2)
- MOGAT1 (monoacylglycerol O-acyltransferase 1)
- DGAT1 (diacylglycerol O-acyltransferase 1)
- LOC110259135
- LPGAT1 (lysophosphatidylglycerol acyltransferase 1)
